GO term: voltage-gated calcium channel activity involved in regulation of presynaptic cytosolic calcium levels
Species: Sus scrofa
Database: Gene Ontology annotations
Description: Regulation of presynaptic cytosolic calcium ion concentrations via the action of voltage-gated calcium ion channels.
Identifier: GO:0099626
Synonyms: voltage-gated calcium channel activity involved in regulation of presynaptic cytosolic calcium levels
Parent terms: is a voltage-gated calcium channel activity involved in regulation of cytosolic calcium levels
Aspect: molecular function
Evidence codes: IEA electronic annotation

Genes annotated directly (2):
- CACNA1A (calcium voltage-gated channel subunit alpha1 A): enables, IEA
- TSPOAP1 (TSPO associated protein 1): enables, IEA
